# sas acetyltransferase complex

Organism: Homo sapiens
Source: Harmonizome dataset COMPARTMENTS Text-mining Protein Localization Evidence Scores
Set type: cellular component
Association: protein-cellular component associations from automated text-mining of biomedical literature
Measurement: association by text-mining

A protein complex that possesses histone acetyltransferase activity and links histone acetylation to the assembly of transcriptionally silent chromatin. In vitro, the complex acetylates lysine 16 of histone H4 and lysine 14 of histone H3, although the latter may not be relevant in vivo. The complex contains a catalytic subunit and at least two other subunits; in Saccharomyces, the catalytic subunit is Sas2p and additional subunits are Sas4p and Sas5p. (Gene Ontology, GO_0033255)

Genes (26):
- ISCA2 (iron-sulfur cluster assembly 2)
- GLYATL1 (glycine-N-acyltransferase like 1)
- SIRT7 (sirtuin 7)
- SIRT4 (sirtuin 4)
- SIRT5 (sirtuin 5)
- SIRT6 (sirtuin 6)
- SIRT2 (sirtuin 2)
- SIRT3 (sirtuin 3)
- H4C5 (H4 clustered histone 5)
- H4C3 (H4 clustered histone 3)
- H4C2 (H4 clustered histone 2)
- H4C1 (H4 clustered histone 1)
- H4C15 (H4 clustered histone 15)
- H4C8 (H4 clustered histone 8)
- H4C9 (H4 clustered histone 9)
- H4C11 (H4 clustered histone 11)
- H4C12 (H4 clustered histone 12)
- H4C4 (H4 clustered histone 4)
- H4C14 (H4 clustered histone 14)
- H4C6 (H4 clustered histone 6)
- H4C16 (H4 histone 16)
- H4C13 (H4 clustered histone 13)
- H3-7 (H3.7 histone (putative))
- H3-3B (H3.3 histone B)
- H3-3A (H3.3 histone A)
- SIRT1 (sirtuin 1)
